Relations of Homo sapiens RAB35 in curated interaction databases, through Pathway Commons

RAB35 interacts with ABCC1 (BioGRID) [PMID 34079125]; ABCC5 (BioGRID) [PMID 34079125]; ABCD3 (BioGRID) [PMID 34079125]; ABCE1 (BioGRID) [PMID 25659154]; ABI1 (BioGRID) [PMID 34079125]; ACAP2 (BioGRID) [PMID 34079125]; ACBD3 (BioGRID) [PMID 34079125]; ACE2 (BioGRID) [PMID 36584595]; ACSL3 (BioGRID) [PMID 34079125]; ACTB (IntAct) [PMID 19289122]; ADCY3 (BioGRID) [PMID 34079125]; ADCY9 (BioGRID) [PMID 34079125]; ADD1 (BioGRID) [PMID 34079125]; ADD2 (BioGRID) [PMID 34079125]; ADD3 (BioGRID) [PMID 34079125]; ADGRL2 (BioGRID) [PMID 34079125]; AGAP1 (BioGRID) [PMID 34079125]; AHCYL1 (BioGRID) [PMID 34079125]; AHCYL2 (BioGRID) [PMID 34079125]; AKAP1 (BioGRID) [PMID 34079125]; AKAP12 (BioGRID) [PMID 34079125]; AKAP5 (BioGRID) [PMID 34079125]; AKT2 (BioGRID) [PMID 34079125]; ALCAM (BioGRID) [PMID 33961781, 34079125]; ALDH3A2 (BioGRID) [PMID 34079125].
RAB35 interacts with ALK (IntAct/BioGRID) [PMID 14968112]; AMOT (IntAct/BioGRID) [PMID 24255178]; ANK3 (BioGRID) [PMID 34079125]; ANKLE2 (BioGRID) [PMID 34079125]; ANKRD26 (BioGRID) [PMID 34079125]; ANO6 (BioGRID) [PMID 34079125]; APBB1 (BioGRID) [PMID 34079125]; APBB2 (BioGRID) [PMID 34079125]; APC (BioGRID) [PMID 34079125]; APP (BioGRID) [PMID 21832049]; ARF1 (BioGRID) [PMID 34079125]; ARF4 (BioGRID) [PMID 34079125]; ARF6 (BioGRID) [PMID 34079125]; ARFGEF2 (BioGRID) [PMID 34079125]; ARFGEF3 (BioGRID) [PMID 34079125]; ARFIP1 (BioGRID) [PMID 34079125]; ARHGAP1 (BioGRID) [PMID 34079125]; ARHGAP21 (BioGRID) [PMID 34079125]; ARHGAP32 (BioGRID) [PMID 34079125]; ARHGEF10 (BioGRID) [PMID 34079125]; ARL13B (BioGRID) [PMID 34079125]; ATG16L1 (BioGRID) [PMID 18448665]; ATP13A3 (BioGRID) [PMID 34079125]; ATP1A1 (BioGRID) [PMID 34079125]; ATP2B1 (BioGRID) [PMID 34079125].
RAB35 interacts with ATP2B4 (BioGRID) [PMID 34079125]; ATP6AP2 (BioGRID) [PMID 34079125]; ATP6V1A (IntAct) [PMID 21674799]; ATP6V1B1 (BioGRID) [PMID 21674799, 34079125]; ATP7A (BioGRID) [PMID 34079125]; AUP1 (BioGRID) [PMID 34079125]; BAIAP2 (BioGRID) [PMID 34079125]; BAIAP2L1 (BioGRID) [PMID 34079125]; BASP1 (BioGRID) [PMID 34079125]; BCAP31 (BioGRID) [PMID 34079125]; BLTP3A (BioGRID) [PMID 34079125]; BLTP3B (BioGRID) [PMID 34079125]; BMI1 (IntAct/BioGRID) [PMID 34316702]; BRAF (BioGRID) [PMID 34079125]; BSG (BioGRID) [PMID 34079125, 34709727]; BTN3A2 (BioGRID) [PMID 33961781]; C15orf48 (BioGRID) [PMID 27499296]; C2CD2L (BioGRID) [PMID 34079125]; C2CD5 (BioGRID) [PMID 34079125]; C9orf72 (BioGRID) [PMID 34079125]; CA14 (BioGRID) [PMID 33961781]; CACHD1 (BioGRID) [PMID 34079125]; CACNG1 (BioGRID) [PMID 33961781]; CALCOCO2 (BioGRID) [PMID 28848034]; CAMLG (BioGRID) [PMID 34079125].
RAB35 interacts with CARMIL1 (BioGRID) [PMID 34079125]; CASK (BioGRID) [PMID 34079125]; CASKIN2 (BioGRID) [PMID 34079125]; CAV1 (BioGRID) [PMID 34079125]; CAV2 (IntAct/BioGRID) [PMID 31980649]; CAVIN1 (BioGRID) [PMID 34079125]; CBARP (BioGRID) [PMID 34079125]; CBR3 (IntAct/BioGRID/HPRD) [PMID 16169070]; CCDC47 (BioGRID) [PMID 34079125]; CCDC8 (BioGRID) [PMID 24711643, 34079125]; CCDC88A (BioGRID) [PMID 34079125]; CD177 (IntAct) [PMID 21193407]; CD200 (BioGRID) [PMID 33961781]; CD274 (BioGRID) [PMID 33961781]; CD63 (BioGRID) [PMID 33961781]; CD99 (BioGRID) [PMID 34079125]; CD99L2 (BioGRID) [PMID 34079125]; CDC42 (IntAct/BioGRID) [PMID 19289122, 31871319]; CDC42BPA (BioGRID) [PMID 34079125]; CDC42BPB (BioGRID) [PMID 34079125]; CDC42EP1 (BioGRID) [PMID 34079125]; CDC42EP4 (BioGRID) [PMID 34079125]; CDCA3 (BioGRID) [PMID 34079125]; CDK16 (BioGRID) [PMID 34079125]; CDKAL1 (BioGRID) [PMID 34079125].
RAB35 interacts with CEMIP2 (BioGRID) [PMID 34079125]; CEP89 (BioGRID) [PMID 34079125]; CEP97 (IntAct/BioGRID) [PMID 26638075]; CFTR (IntAct) [PMID 36012204]; CHM (BioGRID) [PMID 35271311]; CHML (BioGRID) [PMID 34079125, 35271311]; CISD2 (BioGRID) [PMID 34079125]; CKAP4 (BioGRID) [PMID 34079125]; CLCC1 (BioGRID) [PMID 34079125]; CLCN7 (BioGRID) [PMID 34079125]; CLDN1 (BioGRID) [PMID 34079125]; CNNM3 (BioGRID) [PMID 34079125]; CNNM4 (BioGRID) [PMID 34079125]; CNP (BioGRID) [PMID 34079125]; CNTRL (IntAct/BioGRID) [PMID 26638075]; CNTROB (IntAct/BioGRID) [PMID 26638075]; COQ9 (BioGRID) [PMID 27499296]; CPD (BioGRID) [PMID 34079125]; CPNE8 (BioGRID) [PMID 34079125]; CSNK1G3 (BioGRID) [PMID 34079125]; CSNK2A1 (HPRD) [PMID 12972610]; CTNNA1 (BioGRID) [PMID 34079125]; CTNNB1 (BioGRID) [PMID 34079125]; CTNND1 (BioGRID) [PMID 34079125]; CXADR (BioGRID) [PMID 34079125].
RAB35 interacts with CYFIP1 (BioGRID) [PMID 34079125]; DAB2IP (BioGRID) [PMID 34079125]; DAG1 (BioGRID) [PMID 34079125]; DCTN1 (IntAct/BioGRID) [PMID 26638075]; DDRGK1 (BioGRID) [PMID 34079125]; DDX54 (BioGRID) [PMID 34079125]; DENND1B (BioGRID) [PMID 33443570]; DENND4A (BioGRID) [PMID 34079125]; DENND4C (BioGRID) [PMID 34079125]; DENND5B (BioGRID) [PMID 34079125]; DEPDC1B (BioGRID) [PMID 34079125]; DERL1 (BioGRID) [PMID 34079125]; DHCR7 (BioGRID) [PMID 34079125]; DIAPH1 (BioGRID) [PMID 34079125]; DIAPH3 (BioGRID) [PMID 34079125]; DIP2B (BioGRID) [PMID 34079125]; DLG1 (BioGRID) [PMID 34079125]; DLG5 (BioGRID) [PMID 34079125]; DMXL1 (BioGRID) [PMID 34079125]; DNAJB1 (BioGRID) [PMID 35831314]; DNM2 (IntAct) [PMID 32814053]; DOCK7 (BioGRID) [PMID 34079125]; DOCK9 (BioGRID) [PMID 34079125]; DOLPP1 (BioGRID) [PMID 34079125]; DSC2 (BioGRID) [PMID 34079125].
RAB35 interacts with DSG2 (BioGRID) [PMID 34079125]; DST (BioGRID) [PMID 34079125]; DTD2 (BioGRID) [PMID 35831314]; DTNA (BioGRID) [PMID 34079125]; DZIP1 (BioGRID) [PMID 34079125]; ECE1 (BioGRID) [PMID 34079125]; EFHD2 (BioGRID) [PMID 35831314]; EFNB1 (BioGRID) [PMID 34079125]; EFNB2 (BioGRID) [PMID 34079125]; EFR3A (BioGRID) [PMID 34079125]; EFR3B (BioGRID) [PMID 34079125]; EGFR (BioGRID) [PMID 34079125]; EHBP1 (BioGRID) [PMID 34079125]; EHD1 (BioGRID) [PMID 34079125]; EIF2AK3 (BioGRID) [PMID 34079125]; ELOVL2 (BioGRID) [PMID 34079125]; EMD (BioGRID) [PMID 34079125]; EPB41 (BioGRID) [PMID 34079125]; EPB41L1 (BioGRID) [PMID 34079125]; EPB41L2 (BioGRID) [PMID 34079125]; EPB41L3 (BioGRID) [PMID 34079125]; EPB41L4B (BioGRID) [PMID 34079125]; EPB41L5 (BioGRID) [PMID 34079125]; EPHA2 (BioGRID) [PMID 34079125]; EPHA3 (BioGRID) [PMID 34079125].
RAB35 interacts with EPHA7 (BioGRID) [PMID 34079125]; EPHB2 (BioGRID) [PMID 34079125]; EPHB4 (BioGRID) [PMID 34079125]; ERBB2 (BioGRID) [PMID 34079125]; ERBIN (BioGRID) [PMID 34079125]; ESR2 (BioGRID) [PMID 29509190]; ESYT1 (BioGRID) [PMID 34079125]; ESYT2 (BioGRID) [PMID 34079125]; EXD2 (BioGRID) [PMID 34079125]; EXOC3 (BioGRID) [PMID 34079125]; EZH2 (BioGRID) [PMID 36517590]; F11R (BioGRID) [PMID 34079125]; FAF2 (BioGRID) [PMID 34079125]; FAM131B (BioGRID) [PMID 34079125]; FAM135A (BioGRID) [PMID 34079125]; FAM171A1 (BioGRID) [PMID 34079125]; FAM171A2 (BioGRID) [PMID 34079125]; FAM83B (BioGRID) [PMID 34079125]; FAM91A1 (BioGRID) [PMID 34079125]; FARP1 (BioGRID) [PMID 34079125]; FAS (BioGRID) [PMID 34917906]; FCHO2 (BioGRID) [PMID 34079125]; FERMT2 (BioGRID) [PMID 34079125]; FKBP8 (BioGRID) [PMID 34079125]; FLCN (BioGRID) [PMID 28656962].
RAB35 interacts with FLOT2 (BioGRID) [PMID 34079125]; FLVCR1 (BioGRID) [PMID 34079125]; FMN2 (BioGRID) [PMID 34079125]; FMNL2 (BioGRID) [PMID 34079125]; FN1 (IntAct/BioGRID) [PMID 19738201]; FRS2 (BioGRID) [PMID 34079125]; GAB1 (BioGRID) [PMID 34079125]; GAPVD1 (BioGRID) [PMID 34079125]; GARRE1 (BioGRID) [PMID 34079125]; GDI1 (IntAct/BioGRID) [PMID 26496610, 28514442, 33961781, 35271311]; GDI2 (BioGRID) [PMID 34079125, 35271311]; GJA1 (BioGRID) [PMID 34079125]; GNPAT (IntAct/HPRD) [PMID 16169070]; GOLGA3 (BioGRID) [PMID 34079125]; GOLGA5 (BioGRID) [PMID 34079125]; GOLGB1 (BioGRID) [PMID 34079125]; GORASP2 (BioGRID) [PMID 34079125]; GPAT3 (BioGRID) [PMID 34079125]; GPRIN1 (BioGRID) [PMID 34079125]; GPRIN3 (BioGRID) [PMID 34079125]; GPX4 (BioGRID) [PMID 35831314]; GRAMD1A (BioGRID) [PMID 34079125]; GRIPAP1 (BioGRID) [PMID 34079125]; H3-3A (BioGRID) [PMID 34079125]; H3-3B (BioGRID) [PMID 34079125].
RAB35 interacts with HDAC6 (BioGRID) [PMID 35676659]; HES1 (HPRD) [PMID 10851137]; HEXIM1 (BioGRID) [PMID 29845934]; HLA-A (BioGRID) [PMID 34079125]; HLA-B (BioGRID) [PMID 33961781]; HM13 (BioGRID) [PMID 34079125]; HMOX2 (BioGRID) [PMID 34079125]; HNRNPH1 (BioGRID) [PMID 26760575]; HSPA1A (BioGRID) [PMID 32687490]; HSPA1B (BioGRID) [PMID 32687490]; HSPA7 (BioGRID) [PMID 32687490]; HTT (IntAct/BioGRID) [PMID 32814053, 34079125]; HYCC1 (BioGRID) [PMID 34079125]; IDH3B (IntAct/HPRD) [PMID 16169070]; IFITM3 (BioGRID) [PMID 34709727]; IGF2R (BioGRID) [PMID 34079125]; IGSF3 (BioGRID) [PMID 34079125]; INF2 (BioGRID) [PMID 34079125]; INPP5F (BioGRID) [PMID 34079125]; IQCB1 (IntAct/BioGRID) [PMID 21565611]; IQGAP1 (BioGRID) [PMID 34079125]; IQGAP2 (BioGRID) [PMID 34079125]; IRS4 (BioGRID) [PMID 34079125]; ITGA2 (BioGRID) [PMID 34079125]; ITGA5 (BioGRID) [PMID 33961781].
RAB35 interacts with ITGA6 (BioGRID) [PMID 34079125]; ITGB1 (BioGRID) [PMID 34079125]; ITPA (BioGRID) [PMID 35831314]; ITSN1 (BioGRID) [PMID 34079125]; JAG2 (BioGRID) [PMID 34079125]; JPH1 (BioGRID) [PMID 34079125]; JPH3 (IntAct) [PMID 32814053]; JUP (BioGRID) [PMID 34079125]; KIAA1549 (BioGRID) [PMID 34079125]; KIDINS220 (BioGRID) [PMID 34079125]; KIF14 (BioGRID) [PMID 31586073]; KIRREL1 (BioGRID) [PMID 34079125]; KRIT1 (BioGRID) [PMID 34079125]; LAMTOR1 (BioGRID) [PMID 34079125]; LATS1 (IntAct/BioGRID) [PMID 24255178]; LBR (BioGRID) [PMID 34079125]; LEMD3 (BioGRID) [PMID 34079125]; LLGL1 (BioGRID) [PMID 34079125]; LMAN1 (BioGRID) [PMID 34079125]; LMNA (BioGRID) [PMID 32344865]; LMNB1 (BioGRID) [PMID 34079125]; LNPEP (BioGRID) [PMID 34079125]; LNPK (BioGRID) [PMID 34079125]; LRP2 (BioGRID) [PMID 34079125]; LRRC25 (BioGRID) [PMID 33961781].
RAB35 interacts with LRRC59 (BioGRID) [PMID 34079125]; LRRK2 (IntAct) [PMID 31046837]; LSR (BioGRID) [PMID 34079125]; LYN (BioGRID) [PMID 34079125]; LZTS2 (BioGRID) [PMID 34079125]; MACF1 (BioGRID) [PMID 34079125]; MACO1 (BioGRID) [PMID 34079125]; MAP3K21 (BioGRID) [PMID 34079125]; MAP4K4 (BioGRID) [PMID 34079125]; MAP4K5 (BioGRID) [PMID 34079125]; MAPRE1 (IntAct/BioGRID) [PMID 26496610]; MAPT (IntAct) [PMID 35063084]; MARCKS (BioGRID) [PMID 34079125]; MARK1 (BioGRID) [PMID 34079125]; MARK2 (BioGRID) [PMID 34079125]; MARK3 (BioGRID) [PMID 34079125]; MARVELD2 (BioGRID) [PMID 34079125]; MAVS (BioGRID) [PMID 34079125]; MCAM (BioGRID) [PMID 33961781, 34079125]; MCM10 (BioGRID) [PMID 34079125]; MICA (BioGRID) [PMID 33961781]; MICAL3 (BioGRID) [PMID 34079125]; MICALL1 (IntAct/BioGRID) [PMID 21951725, 34079125]; MINK1 (BioGRID) [PMID 34079125]; MOB3C (BioGRID) [PMID 37536630].
RAB35 interacts with MOB4 (BioGRID) [PMID 37536630]; MPP7 (BioGRID) [PMID 34079125]; MPZL1 (BioGRID) [PMID 34079125]; MTMR1 (BioGRID) [PMID 34079125]; MXRA7 (BioGRID) [PMID 34079125]; MYC (BIND) [PMID 12808131]; MYEF2 (BioGRID) [PMID 35831314]; MYO1C (BioGRID) [PMID 34079125]; MYO1D (BioGRID) [PMID 34079125]; MYO5A (BioGRID) [PMID 34079125]; NCAM1 (BioGRID) [PMID 34079125]; NCAPD3 (IntAct) [PMID 29028794]; NCOA7 (BioGRID) [PMID 34079125]; NDC1 (BioGRID) [PMID 34079125]; NDRG1 (BioGRID) [PMID 34079125]; NDRG3 (BioGRID) [PMID 34079125]; NECTIN2 (BioGRID) [PMID 34079125]; NF2 (BioGRID) [PMID 34079125]; NHSL3 (BioGRID) [PMID 34079125]; NIBAN2 (BioGRID) [PMID 34079125]; NISCH (BioGRID) [PMID 34079125]; NOS1AP (BioGRID) [PMID 34079125]; NOTCH1 (BioGRID) [PMID 34079125]; NOTCH2 (BioGRID) [PMID 34079125]; NPHP1 (IntAct/BioGRID) [PMID 26638075].
RAB35 interacts with NPM1 (IntAct) [PMID 14968112]; NRP1 (BioGRID) [PMID 34709727]; NSDHL (BioGRID) [PMID 34079125]; NUMB (BioGRID) [PMID 34079125]; NUMBL (BioGRID) [PMID 34079125]; NUP160 (BioGRID) [PMID 34079125]; OCIAD1 (BioGRID) [PMID 34079125]; OCLN (BioGRID) [PMID 34079125]; OCRL (BioGRID) [PMID 34079125]; OPALIN (BioGRID) [PMID 33961781]; OSBPL11 (BioGRID) [PMID 34079125]; OSBPL8 (BioGRID) [PMID 34079125]; OSBPL9 (BioGRID) [PMID 34079125]; PACSIN2 (BioGRID) [PMID 34079125]; PAG1 (BioGRID) [PMID 34079125]; PAK4 (BioGRID) [PMID 34079125]; PALD1 (BioGRID) [PMID 34079125]; PALM (BioGRID) [PMID 34079125]; PALM2AKAP2 (BioGRID) [PMID 34079125]; PALS1 (BioGRID) [PMID 34079125]; PANX1 (BioGRID) [PMID 34079125]; PARD3 (BioGRID) [PMID 34079125]; PCDH7 (BioGRID) [PMID 34079125]; PDCD1LG2 (BioGRID) [PMID 33961781]; PDE3B (BioGRID) [PMID 34079125].
RAB35 interacts with PDXDC1 (BioGRID) [PMID 34079125]; PDZD8 (BioGRID) [PMID 34079125]; PEAK1 (BioGRID) [PMID 34079125]; PGRMC1 (BioGRID) [PMID 34079125]; PGRMC2 (BioGRID) [PMID 34079125]; PHACTR4 (BioGRID) [PMID 34079125]; PI4KA (BioGRID) [PMID 34079125]; PICALM (BioGRID) [PMID 34079125]; PIK3R1 (BioGRID) [PMID 34079125]; PIK3R2 (BioGRID) [PMID 34079125]; PIK3R3 (BioGRID) [PMID 34079125]; PIP5K1A (BioGRID) [PMID 34079125]; PKHD1 (BioGRID) [PMID 34079125]; PKP2 (BioGRID) [PMID 34079125]; PKP4 (BioGRID) [PMID 34079125]; PLCB1 (BioGRID) [PMID 34079125]; PLCH1 (BioGRID) [PMID 34079125]; PLD1 (BioGRID) [PMID 34079125]; PLEKHA1 (BioGRID) [PMID 34079125]; PLEKHA5 (BioGRID) [PMID 34079125]; PLEKHA7 (BioGRID) [PMID 34079125]; PLEKHN1 (IntAct) [PMID 29433439]; PLK1 (BioGRID) [PMID 34079125]; PLPP3 (BioGRID) [PMID 34079125]; PLXNA1 (BioGRID) [PMID 34079125].
RAB35 interacts with PLXNB2 (BioGRID) [PMID 34079125]; PMAIP1 (BioGRID) [PMID 32913203]; PPFIA1 (BioGRID) [PMID 34079125]; PPFIBP1 (BioGRID) [PMID 34079125]; PPM1H (IntAct) [PMID 31663853]; PPP1CB (BioGRID) [PMID 34079125]; PPP1R37 (BioGRID) [PMID 34079125]; PPP1R9A (BioGRID) [PMID 34079125]; PREB (BioGRID) [PMID 34079125]; PRKN (BioGRID) [PMID 35256949, 35509820]; PSD3 (BioGRID) [PMID 34079125]; PTPN1 (BioGRID) [PMID 34079125]; PTPN13 (BioGRID) [PMID 34079125]; PTPN14 (BioGRID) [PMID 34079125]; PTPRF (BioGRID) [PMID 34079125]; PTPRG (BioGRID) [PMID 34079125]; PTPRS (IntAct/HPRD) [PMID 16169070]; RAB10 (IntAct) [PMID 26824392]; RAB11FIP1 (BioGRID) [PMID 34079125]; RAB11FIP5 (BioGRID) [PMID 34079125]; RAB14 (BioGRID) [PMID 35831314]; RAB1A (BioGRID) [PMID 34079125]; RAB2A (BioGRID) [PMID 34079125]; RAB7A (BioGRID) [PMID 34079125]; RABGAP1 (BioGRID) [PMID 34079125].
RAB35 interacts with RABGAP1L (BioGRID) [PMID 34079125]; RABL3 (BioGRID) [PMID 34079125]; RAC1 (IntAct/BioGRID) [PMID 19289122, 31871319]; RAC2 (BioGRID) [PMID 31871319]; RAC3 (BioGRID) [PMID 31871319]; RAI14 (BioGRID) [PMID 34079125]; RALGAPA1 (BioGRID) [PMID 34079125]; RAP1A (BioGRID) [PMID 34079125]; RAP1B (BioGRID) [PMID 35831314]; RASAL2 (BioGRID) [PMID 34079125]; RBM14 (BioGRID) [PMID 35831314]; REEP5 (BioGRID) [PMID 34079125]; RELL1 (BioGRID) [PMID 34079125]; RFTN1 (BioGRID) [PMID 34079125]; RHOA (BioGRID) [PMID 31871319]; RHOB (BioGRID) [PMID 31871319]; RHOD (BioGRID) [PMID 31871319]; RHOJ (BioGRID) [PMID 31871319]; RICTOR (BioGRID) [PMID 34079125]; RIOK1 (BioGRID) [PMID 21081503]; RNF144A (BioGRID) [PMID 29212245]; RNF4 (BioGRID) [PMID 29180619]; ROBO1 (BioGRID) [PMID 34079125]; ROCK1 (BioGRID) [PMID 34079125]; ROR2 (BioGRID) [PMID 34079125].
RAB35 interacts with RPA1 (BioGRID) [PMID 24332808]; RPA2 (BioGRID) [PMID 24332808]; RPA3 (BioGRID) [PMID 24332808]; RPL15 (BioGRID) [PMID 34079125]; RPL3 (BioGRID) [PMID 34079125]; RPL7A (BioGRID) [PMID 34079125]; RPN1 (BioGRID) [PMID 34079125]; RPS27A (BioGRID) [PMID 34079125]; RTN3 (BioGRID) [PMID 34079125]; RUFY1 (BioGRID) [PMID 34079125]; SBF1 (BioGRID) [PMID 27432908, 34079125]; SBF2 (BioGRID) [PMID 34079125]; SCAMP1 (BioGRID) [PMID 34079125]; SCAMP3 (BioGRID) [PMID 34079125]; SCARB1 (BioGRID) [PMID 34079125]; SCFD1 (BioGRID) [PMID 34079125]; SCRIB (BioGRID) [PMID 34079125]; SCYL2 (BioGRID) [PMID 34079125]; SEC22B (BioGRID) [PMID 34079125]; SEC63 (BioGRID) [PMID 34079125]; SEMA4C (BioGRID) [PMID 34079125]; SENP2 (BioGRID) [PMID 34079125]; SEPTIN7 (BioGRID) [PMID 34079125]; SH3BP4 (BioGRID) [PMID 34079125]; SHB (BioGRID) [PMID 34079125].
RAB35 interacts with SLC12A2 (BioGRID) [PMID 34079125]; SLC12A4 (BioGRID) [PMID 34079125]; SLC12A7 (BioGRID) [PMID 34079125]; SLC16A1 (BioGRID) [PMID 34079125]; SLC19A1 (BioGRID) [PMID 34079125]; SLC1A3 (BioGRID) [PMID 34079125]; SLC1A5 (BioGRID) [PMID 34079125]; SLC20A2 (BioGRID) [PMID 34079125]; SLC25A13 (BioGRID) [PMID 34079125]; SLC26A2 (BioGRID) [PMID 34079125]; SLC26A6 (BioGRID) [PMID 34079125]; SLC29A1 (BioGRID) [PMID 34079125]; SLC2A1 (BioGRID) [PMID 33961781, 34079125]; SLC30A1 (BioGRID) [PMID 34079125]; SLC38A1 (BioGRID) [PMID 34079125]; SLC38A2 (BioGRID) [PMID 34079125]; SLC39A10 (BioGRID) [PMID 34079125]; SLC39A14 (BioGRID) [PMID 34079125]; SLC39A6 (BioGRID) [PMID 34079125]; SLC3A2 (BioGRID) [PMID 34079125]; SLC4A2 (BioGRID) [PMID 34079125]; SLC4A7 (BioGRID) [PMID 34079125]; SLC5A3 (BioGRID) [PMID 34079125]; SLC6A15 (BioGRID) [PMID 34079125]; SLC6A5 (BioGRID) [PMID 33961781].
RAB35 interacts with SLC6A8 (BioGRID) [PMID 34079125]; SLC7A1 (BioGRID) [PMID 34079125]; SLC7A2 (BioGRID) [PMID 34079125]; SLC7A5 (BioGRID) [PMID 34079125]; SLC9A1 (BioGRID) [PMID 34079125]; SLCO4A1 (BioGRID) [PMID 34079125]; SMCR8 (BioGRID) [PMID 34079125]; SMPD4 (BioGRID) [PMID 34079125]; SNAP23 (BioGRID) [PMID 34079125]; SNAP29 (BioGRID) [PMID 34079125]; SNAP47 (BioGRID) [PMID 34079125]; SNX2 (BioGRID) [PMID 34079125]; SNX24 (BioGRID) [PMID 34079125]; SNX29 (BioGRID) [PMID 34079125]; SNX6 (BioGRID) [PMID 34079125]; SOAT1 (BioGRID) [PMID 34079125]; SPAG1 (BioGRID) [PMID 34079125]; SPECC1 (BioGRID) [PMID 34079125]; SPHK1 (IntAct) [PMID 25216046]; SPICE1 (IntAct/BioGRID) [PMID 26638075]; SPRY4 (BioGRID) [PMID 34079125]; SPTAN1 (BioGRID) [PMID 34079125]; SPTBN1 (BioGRID) [PMID 34079125]; SPTBN2 (BioGRID) [PMID 34079125]; SRPRA (BioGRID) [PMID 34079125].
RAB35 interacts with STBD1 (BioGRID) [PMID 34079125]; STEAP3 (BioGRID) [PMID 34079125]; STIM1 (BioGRID) [PMID 34079125]; STIM2 (BioGRID) [PMID 34079125]; STX12 (BioGRID) [PMID 34079125]; STX5 (BioGRID) [PMID 34079125]; STX7 (BioGRID) [PMID 34079125]; SUN1 (BioGRID) [PMID 34079125]; SYNE1 (BioGRID) [PMID 34079125]; SYNE2 (BioGRID) [PMID 34079125]; TACC1 (BioGRID) [PMID 34079125]; TAGLN (IntAct) [PMID 32774160]; TANC1 (BioGRID) [PMID 34079125]; TBC1D10B (BioGRID) [PMID 34079125]; TBC1D2B (BioGRID) [PMID 34079125]; TBPL1 (IntAct/BioGRID/HPRD) [PMID 16169070]; TECR (BioGRID) [PMID 34079125]; TEX2 (BioGRID) [PMID 34079125]; TEX264 (BioGRID) [PMID 34079125]; TFRC (BioGRID) [PMID 34079125]; TIAM1 (BioGRID) [PMID 34079125]; TIMM23 (BioGRID) [PMID 34079125]; TIMM50 (BioGRID) [PMID 34079125]; TLE1 (HPRD) [PMID 11551980]; TMEM199 (BioGRID) [PMID 34079125].
RAB35 interacts with TMEM209 (BioGRID) [PMID 34079125]; TMEM51 (BioGRID) [PMID 34079125]; TMEM87A (BioGRID) [PMID 34079125]; TNKS1BP1 (BioGRID) [PMID 34079125]; TOMM40 (BioGRID) [PMID 35271311]; TOR1AIP1 (BioGRID) [PMID 34079125]; TPD52L2 (BioGRID) [PMID 34079125]; TRIM13 (BioGRID) [PMID 34079125]; TRIM54 (IntAct/BioGRID) [PMID 31391242]; TRIM67 (BioGRID) [PMID 36215168]; TRIO (BioGRID) [PMID 34079125]; TRPM7 (BioGRID) [PMID 34079125]; TSPAN2 (BioGRID) [PMID 33961781]; TUBB (BioGRID) [PMID 34079125]; TUBG1 (BioGRID) [PMID 34079125]; TULP3 (BioGRID) [PMID 34079125]; UACA (BioGRID) [PMID 34079125]; UBA52 (BioGRID) [PMID 34079125]; UBAC2 (IntAct/BioGRID) [PMID 22119785]; UBB (BioGRID) [PMID 34079125]; UBC (BioGRID) [PMID 34079125]; UBE2J1 (BioGRID) [PMID 34079125]; UBIAD1 (BioGRID) [PMID 34079125]; UBL4A (BioGRID) [PMID 23246001]; UBXN4 (BioGRID) [PMID 34079125].
RAB35 interacts with UNC5B (BioGRID) [PMID 34079125]; UNC5C (BioGRID) [PMID 34079125]; UQCRC2 (BioGRID) [PMID 34079125]; USP32 (BioGRID) [PMID 36725886]; USP6NL (BioGRID) [PMID 34079125]; UTRN (BioGRID) [PMID 34079125]; VAMP2 (BioGRID) [PMID 34079125]; VAMP3 (BioGRID) [PMID 34079125]; VAMP4 (BioGRID) [PMID 34079125]; VAMP7 (BioGRID) [PMID 34079125]; VANGL1 (BioGRID) [PMID 34079125]; VANGL2 (BioGRID) [PMID 34079125]; VAPA (BioGRID) [PMID 34079125]; VAPB (BioGRID) [PMID 34079125]; VASP (BioGRID) [PMID 35831314]; VCAM1 (IntAct) [PMID 22623428]; VEZT (BioGRID) [PMID 34079125]; VHL (IntAct) [PMID 17353931]; VPS13A (BioGRID) [PMID 34079125]; VPS13C (BioGRID) [PMID 34079125]; VPS45 (BioGRID) [PMID 34079125]; VPS51 (BioGRID) [PMID 34079125]; VRK2 (BioGRID) [PMID 34079125]; VSTM1 (BioGRID) [PMID 33961781]; WASF2 (BioGRID) [PMID 34079125].
RAB35 interacts with WDCP (IntAct/HPRD) [PMID 16169070]; WDR41 (BioGRID) [PMID 34079125]; WDR6 (BioGRID) [PMID 34079125]; WDR7 (BioGRID) [PMID 34079125]; WLS (BioGRID) [PMID 34079125]; XPR1 (BioGRID) [PMID 34079125]; YES1 (BioGRID) [PMID 34079125]; YKT6 (BioGRID) [PMID 34079125]; ZC3HAV1 (BioGRID) [PMID 34079125]; ZDHHC5 (BioGRID) [PMID 34079125]; ZFYVE9 (BioGRID) [PMID 34079125]; ZRANB1 (BioGRID) [PMID 35944360].